SPCS2P4 (Homo sapiens): relations recorded in curated interaction databases

SPCS2P4 interacts with FBXO6 (BioGRID) [PMID 22268729].